Organism: Rattus norvegicus
Source: Gene Ontology annotations
Aspect: molecular function
Evidence codes: IBA biological aspect of ancestor; IDA direct assay; IEA electronic annotation; IMP mutant phenotype; ISO sequence orthology; ISS sequence or structural similarity; TAS traceable author statement

Genes annotated directly (19):
- Anxa1 (annexin A1): enables, TAS PMID:12459455; IEA; ISS; IBA; 1 more
- Syt7 (synaptotagmin 7): enables, IDA PMID:11395007; IDA PMID:7791877; IEA; IBA; 1 more
- Anxa6 (annexin A6): enables, IDA PMID:12105190; TAS PMID:12105190; IEA; IBA; 1 more
- Pclo (piccolo (presynaptic cytomatrix protein)): enables, IDA PMID:11285225; IDA PMID:14718922
- Esyt2 (extended synaptotagmin 2): enables, IBA; ISO
- Anxa3 (annexin A3): enables, IDA PMID:2968983; IEA; IBA; ISO
- Doc2b (double C2 domain beta): enables, IDA PMID:18596155; IDA PMID:20150444
- Syt1 (synaptotagmin 1): enables, IDA PMID:1589771; IDA PMID:22711810; IMP PMID:24973220; IDA PMID:7791877; 5 more
- Anxa5 (annexin A5): enables, IDA PMID:12401794; IMP PMID:12401794; IDA PMID:2307675; IEA; 2 more
- Pla2g4a (phospholipase A2 group 4A): enables, ISS; IBA; ISO
- Plcd1 (phospholipase C, delta 1): enables, IMP PMID:8602259
- Syt4 (synaptotagmin 4): enables, ISO
- Cpne4 (copine 4): enables, IEA
- Anxa7 (annexin A7): enables, IDA PMID:15904872; IEA
- Syt3 (synaptotagmin 3): enables, IDA PMID:7791877; IBA; ISO
- Rph3a (rabphilin 3A): enables, IDA PMID:17166855
- Syt6 (synaptotagmin 6): enables, IBA; ISO
- Syt2 (synaptotagmin 2): enables, IDA PMID:7791877; IBA; IEA; ISO
- Syt5 (synaptotagmin 5): enables, IDA PMID:7791877; IBA; IEA; ISO

Genes annotated directly: enables, IEA; ISO (5):
- Anxa13 (annexin A13)
- C2cd5
- Dysf (dysferlin)
- Fer1l6 (fer-1-like family member 6)
- Sytl3 (synaptotagmin-like 3)

Genes annotated directly: enables, IEA; IBA (9):
- Anxa10 (annexin A10)
- Anxa9 (annexin A9)
- Cpne1 (copine 1)
- Cpne2 (copine 2)
- Cpne5 (copine 5)
- Cpne6 (copine 6)
- Cpne7 (copine 7)
- Cpne8 (copine 8)
- Cpne9 (copine family member 9)

Genes annotated directly: enables, IEA; IBA; ISO (5):
Anxa11, Anxa8, Anxa4, Anxa2, Cpne3

Genes annotated directly: enables, IBA (11):
- Esyt1 (extended synaptotagmin 1)
- Esyt3 (extended synaptotagmin 3)
- Pla2g4b (phospholipase A2 group IVB)
- Pla2g4d (phospholipase A2 group IVD)
- Pla2g4f (phospholipase A2, group IVF)
- Syt10 (synaptotagmin 10)
- Syt12 (synaptotagmin 12)
- Syt13 (synaptotagmin 13)
- Syt15 (synaptotagmin 15)
- Syt17 (synaptotagmin 17)
- Syt9 (synaptotagmin 9)

Shown not to apply (8):
- Mctp1 (multiple C2 and transmembrane domain containing 1): enables, ISO
- Mctp2 (multiple C2 and transmembrane domain containing 2): enables, ISO
- Syt11 (synaptotagmin 11): enables, IDA PMID:9162066
- Syt14 (synaptotagmin 14): enables, ISO
- Syt16 (synaptotagmin 16): enables, ISO
- Syt4 : enables, IDA PMID:7791877
- Syt6 : enables, ISO
- Syt8 (synaptotagmin 8): enables, IDA PMID:7791877

GO term: calcium-dependent phospholipid binding
Binding to a phospholipid, a class of lipids containing phosphoric acid as a mono- or diester, in the presence of calcium.
Identifier: GO:0005544
Parent terms: is a phospholipid binding
